microRNA set: myosin II filament
Species: Homo sapiens
Database: miEAA, miRPathDB GO Cellular component mature

microRNAs (3):
- hsa-miR-193b-3p
- hsa-miR-4747-5p
- hsa-miR-5196-5p
